Organism: Drosophila melanogaster
Source: FlyEnrichr library GO Biological Process 2018
Set type: genes annotated to a Gene Ontology biological process

Genes (11):
- rho (rhomboid)
- Egfr (Epidermal growth factor receptor)
- Doc1 (Dorsocross1)
- Abd-B (Abdominal B)
- pnt (pointed)
- S (Star)
- spi (spitz)
- abd-A (abdominal A)
- sim (single-minded)
- ptc (patched)
- wg (wingless)

Set: determination of imaginal disc primordium (GO:0007445)
